Organism: Drosophila melanogaster
Source: Gene Ontology annotations
Aspect: biological process
Evidence codes: IBA biological aspect of ancestor; IEA electronic annotation; IGI genetic interaction; IMP mutant phenotype; ISS sequence or structural similarity

Genes annotated directly (31):
- CG10137 (uncharacterized protein): involved in, IMP PMID:37317646
- BBS1 (Bardet-Biedl syndrome 1): involved in, IEA; IBA
- Cep135 (Centrosomal protein 135kDa): involved in, IMP PMID:37317646
- Mks1 (Meckel syndrome, type 1): involved in, IMP PMID:27577095
- CG14013 (uncharacterized protein): involved in, ISS PMID:37317646
- Oseg4 (Outer segment 4): involved in, IBA; ISS PMID:15137945
- CG3528 (uncharacterized protein): involved in, ISS PMID:37317646
- Cby (Chibby): involved in, IMP PMID:22508513; IGI with dila PMID:27646273
- Klp64D (Kinesin-like protein at 64D): involved in, IMP PMID:14521834; IMP PMID:21233284
- Oseg1 (Outer segment 1): involved in, IMP PMID:15137945; IMP PMID:19097904; IBA
- asl (asterless): involved in, IMP PMID:18854586
- Oseg2 (Outer segment 2): involved in, IMP PMID:15137945
- CG14017 (uncharacterized protein): involved in, ISS PMID:37317646
- CG8138 (uncharacterized protein): involved in, IMP PMID:37317646
- CG4681 (uncharacterized protein): involved in, IMP PMID:37317646
- Cep290 (Centrosomal protein 290kDa): involved in, IMP PMID:25447994; IBA
- Cep89 (Centrosomal protein 89kDa): involved in, IGI with unc PMID:36669498; IMP PMID:36669498
- CG14551 (uncharacterized protein): involved in, IMP PMID:37317646
- unc (uncoordinated): involved in, IMP PMID:15226257; IMP PMID:22898783; IMP PMID:24105264; IMP PMID:36669498
- Oseg5 (Outer segment 5): involved in, ISS PMID:15137945
- dila (dilatory): involved in, IGI with Cby PMID:27646273
- Kap3 (Kinesin associated protein 3): involved in, IMP PMID:14521834; IMP PMID:21233284
- nompB (no mechanoreceptor potential B): involved in, IMP PMID:14521833; IBA
- CG6664 (uncharacterized protein): involved in, IMP PMID:37317646
- twy (twitchy): involved in, IMP PMID:34357392; IMP PMID:36669498
- Dnaaf3 (Dynein axonemal assembly factor 3): acts upstream of, IMP PMID:34553759
- rempA (reduced mechanoreceptor potential A): involved in, IMP PMID:19097904; ISS PMID:15137945
- Klp10A (Kinesin-like protein at 10A): involved in, IMP PMID:24105264
- Oseg6 (Outer segment 6): involved in, ISS PMID:15137945
- CG6191 (uncharacterized protein): involved in, IMP PMID:37317646
- BBS8 (Bardet-Biedl syndrome 8): involved in, IEA; IBA

Genes annotated directly: involved in, IBA (8):
TMEM216, fy, Gorab, IFT57, Dlish, CG13032, Cc2d2a, CG11760

GO term: non-motile cilium assembly
The aggregation, arrangement and bonding together of a set of components to form a non-motile cilium.
Identifier: GO:1905515
Synonyms: non-motile cilium formation; nonmotile cilium assembly; nonmotile cilium formation
Parent terms: is a cilium assembly
